Organism: Macaca mulatta
Source: Gene Ontology annotations
Aspect: molecular function
Evidence codes: IBA biological aspect of ancestor; IEA electronic annotation

Genes annotated directly (2):
- TUT1 (terminal uridylyl transferase 1, U6 snRNA-specific): enables, IEA
- TUT4 (terminal uridylyl transferase 4): enables, IEA

Genes annotated directly: enables, IEA; IBA (6):
- PAPOLA
- PAPOLG
- TENT2 (terminal nucleotidyltransferase 2)
- TENT4A (terminal nucleotidyltransferase 4A)
- TENT4B (terminal nucleotidyltransferase 4B)
- TENT5C (terminal nucleotidyltransferase 5C)

Genes annotated directly: enables, IBA; IEA (4):
TENT5A MTPAP TENT5B TENT5D

GO term: poly(A) RNA polymerase activity
Catalysis of the reaction: ATP + RNA(n) = diphosphate + RNA(n)-3'-adenine ribonucleotide. The primer may be an RNA or DNA fragment, or oligo(A) bearing a 3'-OH terminal group.
Identifier: GO:1990817
Synonyms: polynucleotide adenylyltransferase activity; RNA adenylating enzyme; RNA adenyltransferase activity; RNA adenylyltransferase activity
Parent terms: is a adenylyltransferase activity
